lymphocyte migration into lymphoid organs
Gallus gallus, Gene Ontology annotations

The movement of a lymphocyte within the lymphatic system into lymphoid organs such as lymph nodes, spleen or Peyer's patches, and its subsequent positioning within defined functional compartments such as sites of cell activation by antigen.

Identifier: GO:0097021
Parent terms: is a lymphocyte migration
Child terms with annotated genes: lymphocyte migration into lymph node (2)
Aspect: biological process
Evidence codes: IEA electronic annotation

Genes annotated directly (3):
- ARTN (artemin): involved in, IEA
- CADM1 (cell adhesion molecule 1): involved in, IEA
- CRTAM (cytotoxic and regulatory T-cell molecule): involved in, IEA

Further genes annotated to more specific terms (2):
- FUT4 (fucosyltransferase 4)
- WNK1 (WNK lysine deficient protein kinase 1)
